Phenotype: Atrophy/Degeneration involving the spinal cord
Species: Homo sapiens
Database: Human Phenotype Ontology gene annotations
Identifier: HP:0007344
Synonyms: Atrophic and degenerative changes in the spinal cord
Parent terms: is a Abnormal spinal cord morphology; is a Atrophy/Degeneration affecting the central nervous system
Child terms with annotated genes: Atrophy of the spinal cord (22)

Genes with this phenotype in their diseases (2):
- TWNK (twinkle mtDNA helicase): sensory ataxic neuropathy, dysarthria, and ophthalmoparesis (OMIM:607459); Sensory ataxic neuropathy-dysarthria-ophthalmoparesis syndrome (ORPHA:70595, frequent)
- POLG (DNA polymerase gamma, catalytic subunit): sensory ataxic neuropathy, dysarthria, and ophthalmoparesis (OMIM:607459); Sensory ataxic neuropathy-dysarthria-ophthalmoparesis syndrome (ORPHA:70595, frequent)

Further genes annotated to more specific terms (22):
NEFL, FA2H, DNAJC3, FXN, MORC2, ABCD1, CYP7B1, CCT5, CBLIF, SPG7, GFAP, SPG11, PI4KA, PNPLA6, SETX, UNC13A, MTHFR, LYST, LMNB1, ALDH18A1, RTN2, MMACHC
